Transcription factor: DMRT2 (doublesex and mab-3 related transcription factor 2)
Species: Homo sapiens
Database: ChEA3 tissue library, ovary
Content: genes co-expressed with the factor in samples of this tissue

Co-expressed genes (300):
EEF1A1P10, PLK5, CTB-25J19.1, RP11-501M7.1, ARAFP3, CCNB1IP1P2, CTD-2313J17.3, CTB-31N19.4, LDHAL6DP, ST6GALNAC4P1, PRR36, KBTBD13, SREBF2, RP11-958N24.1, GPR88, CDHR2, RP11-611O2.2, ERAS, VPS25P1, NR4A3, EIF4A3P1, GS1-124K5.9, SNX33, RP1-37M3.8, FCRL2,
TNXA, CAPN6, THAP12P9, IL22RA1, SHROOM2, PIN1P1, PLGRKT, TBC1D3G, ACSF2, CALM1P1, RP11-411B10.5, MMUT, SLC16A11, RBM17P2, RP11-301G21.1, NUTF2P5, RP11-958N24.2, MITF, GPR21, AC007394.3, PMS2P3, FAM182B, LDC1P, CTD-2046J7.1, CYP1A2,
ABHD14A-ACY1, SSH1, ZBTB42, CHST13, ARMH1, NRG4, ZNF398, AP000445.1, MC2R, CYLD, AMN, RP5-875H3.2, MOBP, XRCC1, RP11-366M4.15, ASAP3, AMPD3, CTD-2275D10.2, GPD1, IRX3, RP3-449O17.1, ABCG8, RP4-778K6.1, SARS2, TBX4,
RP11-304F15.5, ASIP, RP11-162P23.2, FAM169BP, RP11-205A8.3, AC111200.7, RPL21P42, RP4-796I17.5, SIK3, NEK9, PRKAG1, DHODH, OR52T1P, STX1A, UXS1, MIGA1, GPBAR1, RBP4, RP11-74M13.5, DUSP22, CACFD1, MRRF, CCDC38, ZNF83, ODAD4,
HNRNPA3P9, ADCK1, SOX5, NPHP3-ACAD11, CICP3, DHFR2, ZNF484, MICAL2, RP13-198D9.4, ABCD1P2, RP13-228J13.6, C10orf53, MUC20, RP5-972B16.2, AC023491.2, TSPAN19, EIF4ENIF1, RP11-693N9.2, DCAKD, UBE2CP3, VCX3A, RP11-331G2.6, KHDC1L, UGT1A1, GABBR2,
PRMT7, IZUMO1R, DGAT1, SALL4P5, GFRAL, RBKS, GPR107, ANKRD44, DDRGK1, FITM1, QRICH2, LRTM2, RP11-497H16.8, NRXN1, APOA1, ACSM2A, RP11-312A15.1, NMRK1, ATP2B2, RP11-1109M24.14, H2AC3P, NEFM, PWP2, PITPNM2, TTPA,
RP11-39E3.4, OR7E99P, CEBPA, GLUD2, BAK1P1, MARCHF5, PIGS, C10orf71, RPL12P36, ABO, DAGLB, CLEC4G, AC007899.3, AC007163.1, FGL1, CYB561, SLC17A2, PPP1R3F, HS6ST1P1, ANP32E, EDDM3CP, MAPK10, C8A, SYNPO2L, MS4A2,
MRPL53, SLC25A47, EGFEM1P, LECT2, AGXT, SLC16A13, JOSD2, FIBCD1, GPC6, PEDS1, AC011742.3, NPAP1, CNKSR1, NOVA2, POLR1G, IGSF23, ANG, TMPRSS11B, KIR2DS5, GPT, VSIG8, TPGS2, ADRB3, NHSL2, NPBWR1,
H3P4, REEP6, SERPINA4, SPATC1, EPN2, SLC6A1, SLC35B3, SLC27A5, MASP2, APOC1P1, AC055733.1, SPATA2P1, DGKA, SNX20, GABRD, AL137860.1, PCSK4, SLC30A1, CTD-2184D3.1, AP001258.5, HJV, SLC43A1, AJM1, FAM20C, ABCC6,
KLF2P2, KLF15, AC010878.3, ITIH4, ITGA8, RP11-626I20.1, EEF1AKMT3, TAS2R15P, ACTR5, BOK, SUGP1, TOR4A, CTB-50L17.14, CICP24, SERPINA3, AC138649.1, CYB5R2, MUC3A, RP11-436M15.1, RPL18AP2, RP11-216N14.5, HPR, SNX2, EXOC3L4, SIGLEC7,
ARL10, CYLC2, APOC2, ARG1, DPYSL5, PRICKLE3, SLC5A9, LTBP3, ASPDH, GCGR, EIF4EBP1P1, DYNLL1P1, C8B, UGT2B4, EFNA2, LOC102724560, CNN2P1, DACT3, CH507-152C13.3, PRAMEF5, ACOT12, HRG, RCOR3, MARK2P9, C3orf18,
LRRC47, HINT3, CHRNA4, MMAB, PXMP2, TICAM1, FBXO46, MST1L, POFUT3, GJB1, LASP1NB, SEPTIN4, THOC6, EXOC3L1, ASL, ALDH4A1, HNRNPA1P26, TFR2, PRODH2, APOC4, RP4-635E18.9, LINC02881, RBM48, HAAO, GLYCTK
